acaca
Homo sapiens, Harmonizome dataset GeneRIF Biological Term Annotations

acetyl-CoA carboxylase alpha. Acetyl-CoA carboxylase (ACC) is a complex multifunctional enzyme system. ACC is a biotin-containing enzyme which catalyzes the carboxylation of acetyl-CoA to malonyl-CoA, the rate-limiting step in fatty acid synthesis. There are two ACC forms, alpha and beta, encoded by two different genes. ACC-alpha is highly enriched in lipogenic tissues. The enzyme is under long term control at the transcriptional and translational levels and under short term regulation by the phosphorylation/dephosphorylation of targeted serine residues and by allosteric transformation by citrate or palmitoyl-CoA. Multiple alternatively spliced transcript variants divergent in the 5' sequence and encoding distinct isoforms have been found for this gene. [provided by RefSeq, Jul 2008] (NCBI Entrez Gene Database, 31)

Set type: biological term
Association: gene-biological term associations from literature-supported statements describing functions of genes
Measurement: association by literature curation

Genes (2):
ACLY, ACACA
